Organism: Saccharomyces cerevisiae
Source: YeastEnrichr library PPI Hubs BioGRID 2018
Set type: interaction partners of the named gene

Genes (235):
ABF2 ACT1 ACTR8 APE1 ARP4 ARP5 ARP8 ASF1 ATXN7 BDF1 BNR1 BRE1 BRE5 BRO1 BRR2 BUD20 CCR4 CDC39 CHC1 CHD1 CHK1 CHZ1 CKA1 CKA2 CKB1
CKB2 CKI1 CMR1 COQ3 COX20 COX4 CSE4 CSM1 CTK1 CTK2 CTK3 DAM1 DHH1 DNF2 DOT1 DSN1 ECM30 EP400 EPL1 ESA1 ESF1 EXO5 FKH1 FOB1 FPR3
GAR1 GCN5 GGA2 GIP2 GIP3 GIS2 GRS2 HDA1 HEK2 HHF1 HHF2 HHT1 HHT2 HIF1 HIRA HMT1 HSP82 HTA1 HTA2 HTB2 HTZ1 IES2 IES3 IES5 IES6
IGO1 INO4 INO80 IOC3 ISW1 ISW2 ITC1 KAP104 KAP114 KAP123 KAP95 LRS4 LSM1 MAE1 MCM2 MCM4 MED1 MED7 MGT1 MIP1 MIT1 MLP2 MOT1 MPH1 MPT5
MRM1 MRPL22 MSH3 NAB2 NAP1 NASP NHP6A NHP6B NOP6 NPAT NPL3 NSI1 NUC1 ORC1 PAT1 PDE2 PIM1 POB3 POL1 POL2 POL4 PPH3 PRE1 PRP8 PRS5
PSE1 PSH1 PSY2 PSY4 RAD16 RAD6 REG1 RET1 RFA1 RFA2 RFA3 RIM1 RLP7 RMP1 RNR3 RPB10 RPB5 RPB8 RPC10 RPC11 RPC17 RPC31 RPC34 RPC37 RPC40
RPC53 RPC82 RPF2 RPO31 RPS4A RRN5 RRP5 RSC2 RSC3 RTF1 RTG2 RVB1 RVB2 SAS3 SBP1 SCM3 SEC18 SGF73 SGM1 SIN3 SIP5 SIR2 SIR3 SIR4 SLD5
SLF1 SMC3 SNF2 SNF5 SNR128 SNR17A SNR17B SNR24 SNR30 SNR35 SNR37 SNR4 SNU114 SPB4 SPP1 SPT10 SPT15 SPT16 SPT21 SRB2 SRB5 SRC1 SRCAP SRM1 SRO9
SSB2 SSC1 STE20 STH1 SUB2 SUS1 SWE1 SWI3 SWR1 TAF1 TAF14 TBF1 TEC1 TIF34 TOA2 TOM1 TSR1 UBP10 UBP3 UBP8 UME6 UTP14 UTP7 VID30 VIP1
VPS1 VPS75 XRS2 YJL113W YKU70 YKU80 YNG2 YPL150W YTA7 ZIP1

Gene list: HTB1
